GO term: negative regulation of striated muscle cell apoptotic process
Species: Mus musculus
Database: Gene Ontology annotations
Description: Any process that decreases the rate or extent of striated muscle cell apoptotic process, a form of programmed cell death induced by external or internal signals that trigger the activity of proteolytic caspases whose actions dismantle a striated muscle cell and result in its death.
Identifier: GO:0010664
Synonyms: down regulation of striated muscle cell apoptosis; down-regulation of striated muscle cell apoptosis; downregulation of striated muscle cell apoptosis
Parent terms: is a negative regulation of muscle cell apoptotic process; is a regulation of striated muscle cell apoptotic process
Regulates: negatively regulates striated muscle cell apoptotic process
Child terms with annotated genes: negative regulation of cardiac muscle cell apoptotic process (42)
Aspect: biological process
Evidence codes: IBA biological aspect of ancestor; IEA electronic annotation; IMP mutant phenotype; ISO sequence orthology

Genes annotated directly (4):
- Hmgcr (3-hydroxy-3-methylglutaryl-Coenzyme A reductase): involved in, ISO
- Nol3 (nucleolar protein 3 (apoptosis repressor with CARD domain)): involved in, IMP PMID:24312627
- Hsp90aa1 (heat shock protein 90, alpha (cytosolic), class A member 1): involved in, ISO; IEA
- Bag3 (BCL2-associated athanogene 3): acts upstream of or within, IMP (negatively regulates striated muscle cell apoptotic process) PMID:16936253 | involved in, IBA; IEA; ISO

Further genes annotated to more specific terms (41):
Acot1, Adrb2, Ambra1, Atg7, Atp5if1, Bcl2, Cflar, Gata4, Gch1, Ghrh, Gpr35, Hand2, Hey2, Hsf1, Hspa8, Hspb6, Ilk, Jak2, Mdk, Mfn2, Mrtfa, Myocd, Nfe2l2, Nkx2-5, Notch1,
Npm1, Nrg1, Nupr1, Pax8, Pcmt1, Pdpk1, Ppp1r10, Qki, Rapgef3, Rgl2, Sfrp2, Sirt1, Sirt4, Sirt5, Slc25a4, Trip10
